single-stranded telomeric DNA binding (GO:0043047)
Caenorhabditis elegans, WormEnrichr library Coexpression Predicted GO Molecular Function 2018

Set type: genes predicted for the term from their co-expression with genes already linked to it

Genes (62):
- msh-2 (DNA mismatch repair proteins mutS family domain-containing protein)
- sut-6 (FHA domain-containing protein)
- F56F11.4 (AAA+ ATPase domain-containing protein)
- apc-1 (Anaphase-promoting complex subunit 1)
- san-1 (BUB1 N-terminal domain-containing protein)
- F56D2.2 (RBR-type E3 ubiquitin transferase)
- pcn-1 (Proliferating cell nuclear antigen)
- szy-5 (C2H2-type domain-containing protein)
- drsh-1 (Ribonuclease 3)
- zen-4 (Kinesin-like protein)
- ify-1 (Securin-like protein)
- rnh-2 (Ribonuclease H2 subunit A)
- bub-3 (Mitotic checkpoint protein bub-3)
- slx-1 (Structure-specific endonuclease subunit SLX1 homolog)
- dut-1 (dUTP diphosphatase)
- mes-4 (Histone-lysine N-methyltransferase mes-4)
- rfc-3 (Replication factor C subunit 3)
- rfc-4 (Replication factor C subunit 4)
- ari-1.4 (Ariadne domain-containing protein;RBR-type E3 ubiquitin transferase)
- act-2 (Actin-2)
- eri-1 (3'-5' exonuclease eri-1)
- lex-1 (Tat-binding homolog 7)
- ergo-1 (Piwi domain-containing protein;Piwi-like protein ergo-1)
- F40F8.11 (NADAR domain-containing protein)
- pash-1 (DRBM domain-containing protein)
- npp-10 (Nuclear pore complex protein Nup98)
- pmlr-1 (FHA domain-containing protein)
- pold-2 (putative DNA polymerase delta small subunit)
- dscc-1 (Sister chromatid cohesion protein DCC1)
- lid-1 (AB hydrolase-1 domain-containing protein;Abhydrolase domain-containing protein lid-1)
- orc-5 (Origin recognition complex subunit 5 C-terminal domain-containing protein)
- bath-42 (BTB and MATH domain-containing protein 42)
- gld-3 (Defective in germ line development protein 3)
- zipt-2.4 (Zinc transporter ZIP3)
- crn-1 (Flap endonuclease 1)
- lin-54 (CRC domain-containing protein;Protein lin-54)
- pold-1 (DNA polymerase delta catalytic subunit)
- npp-19 (Nucleoporin NUP35)
- mop-25.3 (MO25-like protein 3)
- ythc-2 (putative ATP-dependent RNA helicase spindle-E)
- cku-70 (Ku domain-containing protein)
- mcm-10 (Protein MCM10 homolog)
- rad-51 (DNA repair protein RAD51 homolog)
- plk-1 (Serine/threonine-protein kinase plk-1)
- parp-2 (Poly)
- rpb-3 (DNA-directed RNA polymerase RpoA/D/Rpb3-type domain-containing protein)
- cdk-1 (Cyclin-dependent kinase 1)
- cep-1 (Transcription factor cep-1)
- pri-1 (DNA primase small subunit)
- ska-1 (SKA complex subunit 1)
- gtf-2E1 (HTH TFE/IIEalpha-type domain-containing protein)
- tim-1 (Protein timeless homolog)
- hira-1 (Protein HIRA;Protein HIRA-like C-terminal domain-containing protein)
- ran-1 (GTP-binding nuclear protein ran-1)
- lin-53 (putative histone-binding protein lin-53)
- knl-1 (Outer kinetochore KNL1 complex subunit knl-1)
- H35B03.2 (Ribonuclease P protein subunit p30)
- dsh-2 (DiSHevelled related)
- mlh-1 (DNA mismatch repair protein S5 domain-containing protein)
- tsp-12 (Tetraspanin-12)
- scc-1 (Sister chromatid cohesion protein 1)
- lin-35 (Retinoblastoma-like protein homolog lin-35)
